5' overhang single-stranded DNA endonuclease activity
Candida albicans SC5314, Gene Ontology annotations

Catalysis of the hydrolysis of ester linkages within 5' overhang single-stranded deoxyribonucleic acid by creating internal breaks.

Identifier: GO:1990601
Synonyms: 5' overhang single-stranded DNA endodeoxyribonuclease activity
Parent terms: is a single-stranded DNA endonuclease activity
Aspect: molecular function
Evidence codes: IEA electronic annotation

Genes annotated directly (1):
- DNA2 (bifunctional ATP-dependent DNA helicase/ssDNA endodeoxyribonuclease): enables, IEA
